Organism: Rattus norvegicus
Source: miEAA, miRBase Family precursor

microRNAs (3):
rno-mir-190a-1 rno-mir-190a-2 rno-mir-190b

microRNA set: mir-190
